Organism: Aspergillus nidulans FGSC A4
Source: Gene Ontology annotations
Aspect: molecular function
Evidence codes: IBA biological aspect of ancestor; IEA electronic annotation

Genes annotated directly: enables, IEA (7):
- phoB (protein pho80)
- ANIA_01096 (protein clgA)
- ANIA_04984 (putative cyclin-like protein (Clg1))
- ANIA_10741
- ANIA_02051 (Hsp90 co-chaperone cdc37)
- ANIA_03755
- ANIA_00453 (protein pclA)

Genes annotated directly: enables, IBA (13):
ANIA_02280, ANIA_03135, ANIA_03171, ANIA_04988, ANIA_06570, atg11, cdc42, racA, rho2, rho3, rhoA, rhoC, snf4

Further genes annotated to more specific terms (3):
- cpcB (guanine nucleotide-binding protein subunit beta)
- pkaR
- ypdA (protein ypdA)

GO term: protein kinase binding
Binding to a protein kinase, any enzyme that catalyzes the transfer of a phosphate group, usually from ATP, to a protein substrate.
Identifier: GO:0019901
Parent terms: is a kinase binding
Child terms with annotated genes: protein kinase C binding (1); protein kinase A catalytic subunit binding (1); protein histidine kinase binding (1)
